# positive regulation of lateral motor column neuron migration

Organism: Mus musculus
Source: Gene Ontology annotations
Aspect: biological process
Evidence codes: IMP mutant phenotype

Any process that activates or increases the frequency, rate or extent of lateral motor column neuron migration.

Genes annotated directly (1):
- Reln (reelin): involved in, IMP PMID:20711475

Identifier: GO:1902078
Synonyms: up regulation of lateral motor column neuron migration; up-regulation of lateral motor column neuron migration; upregulation of lateral motor column neuron migration
Parent terms: is a regulation of lateral motor column neuron migration; is a positive regulation of motor neuron migration
Regulates: positively regulates lateral motor column neuron migration
